Urinary glycosaminoglycan excretion
Homo sapiens, Human Phenotype Ontology gene annotations

Excretion of glycosaminoglycan in the urine. Glycosaminoglycans are long unbranched polysaccharides consisting of a repeating disaccharide unit.

Identifier: HP:0003541
Parent terms: is a Abnormal urine metabolite level
Child terms with annotated genes: Mucopolysacchariduria (19)

Genes with this phenotype in their diseases (5):
- GLB1 (galactosidase beta 1): GM1 gangliosidosis type 1 (ORPHA:79255, very frequent)
- VPS33A (VPS33A core subunit of CORVET and HOPS complexes): Mucopolysaccharidosis-like syndrome with congenital heart defects and hematopoietic disorders (ORPHA:505248, frequent)
- GUSB (glucuronidase beta): mucopolysaccharidosis type 7 (OMIM:253220, 1/1)
- IDS (iduronate 2-sulfatase): mucopolysaccharidosis type 2 (OMIM:309900, 1/1)
- IDUA (alpha-L-iduronidase): Hurler syndrome (OMIM:607014)

Further genes annotated to more specific terms (14):
SUMF1 HGSNAT PIK3C2A NGLY1 ARSB NAGLU SGSH FUCA1 GNPTAB GNS COL2A1 RMRP GALNS ARSK
